Body Weight
Homo sapiens, DisGeNET, curated associations

UMLS: C0005910
Class: Organism Attribute

Associated genes (15):
- BDNF (brain derived neurotrophic factor): score 0.40; CTD; 2 papers
- FTO (FTO alpha-ketoglutarate dependent dioxygenase): score 0.40; CTD; 2 papers
- SEC16B (SEC16 homolog B, endoplasmic reticulum export factor): score 0.40; CTD; 2 papers
- KLF9 (KLF transcription factor 9): score 0.30; CTD; 1 papers
- GIPR (gastric inhibitory polypeptide receptor): score 0.30; CTD; 1 papers
- GP2 (glycoprotein 2): score 0.30; CTD; 1 papers
- HRC (histidine rich calcium binding protein): score 0.30; CTD; 1 papers
- MC4R (melanocortin 4 receptor): score 0.30; CTD; 2 papers
- PCSK1 (proprotein convertase subtilisin/kexin type 1): score 0.30; CTD; 1 papers
- POMC (proopiomelanocortin): score 0.30; CTD; 1 papers
- MAP2K5 (mitogen-activated protein kinase kinase 5): score 0.30; CTD; 1 papers
- TFAP2B (transcription factor AP-2 beta): score 0.30; CTD; 1 papers
- CDKAL1 (CDKAL1 threonylcarbamoyladenosine tRNA methylthiotransferase): score 0.30; CTD; 2 papers
- WRAP53 (WD repeat containing antisense to TP53): score 0.30; CTD; 1 papers
- GNPDA2 (glucosamine-6-phosphate deaminase 2): score 0.30; CTD; 1 papers
